PPIL4 (Homo sapiens): relations recorded in MSigDB transcription factor motif sets

PPIL4 has its expression controlled by E4F1; MEIS1; RFX1; TEAD1.